dbGAP Gene-Trait Associations
Organism: Homo sapiens
Source: Harmonizome
Gene-trait associations curated from genetic association studies

Venous Thromboembolism: ABO
  Obstruction of a vein or VEINS (embolism) by a blood clot ( THROMBUS) in the blood stream. (Experimental Factor Ontology, EFO_0004286)
Gaucher Disease: NTRK3
  A sphingolipidosis characterized by deficiency of the enzyme glucocerebrosidase which results in the accumulation of harmful quantities of the glycolipid glucocerebroside throughout the body, especially within the bone marrow, spleen and liver. (Human Disease Ontology, DOID_1926)
Melanosis: MC1R, IRF4, FANCA, EIF6, TYR, BNC2
Moyamoya Disease: RNF213
  A cerebral arterial disease characterized by constriction of certain arteries at the base of the brain. Blood flow is blocked by the constriction and also by blood clots. (Human Disease Ontology, DOID_13099)
Phosphatidylcholines: FADS1, FGF12, RBFOX1
Vitamin K: SFXN1, MBNL2, CPEB4
  A fat-soluble vitamin required for the synthesis of prothrombin and certain other blood coagulation factors. (Chemical Entities of Biological Interest Ontology, CHEBI_28384)
Hirschsprung Disease: RET, NRG1
  A megacolon that is characterized by a blockage of the large intestine due to improper muscle movement in the bowel. (Human Disease Ontology, DOID_10487)
tau Proteins: UPP2, UNC5C, CDH4
  disease cluster belonging to disease group neurological (Genetic Association Database)
Atherosclerosis: PINX1, SLC17A4, LDLR, NUMB, UTP20
  A thickening and loss of elasticity of the walls of ARTERIES that occurs with formation of ATHEROSCLEROTIC PLAQUES within the ARTERIAL INTIMA. (Experimental Factor Ontology, EFO_0003914)
Ocular Physiological Phenomena: RSL24D1P11, HIVEP3, DMD, CDYL, RGS6, NCEH1
  disease cluster belonging to disease group neurological (Genetic Association Database)
Vitamin A: FFAR4
  A group of fat-soluble retinoids produced via metabolism of provitamin A carotenoids. Vitamin A is involved in immune function, vision, reproduction, and cellular communication. (Chemical Entities of Biological Interest Ontology, CHEBI_12777)
Vitamin B 6: NBPF3
  disease cluster belonging to disease group metabolic (Genetic Association Database)
Glucosylceramides: ATP10D
  disease cluster belonging to disease group metabolic (Genetic Association Database)
Isoxazoles: NRG3, SLCO3A1, NUBPL, CERKL, CELF4, PALLD
  Oxazoles in which the N and O atoms are adjacent. (Chemical Entities of Biological Interest Ontology, CHEBI_55373)
Haptoglobins: HPR
  disease cluster belonging to disease group hematological (Genetic Association Database)
Sneezing: HCG27
  The sudden, forceful, involuntary expulsion of air from the NOSE and MOUTH caused by irritation to the MUCOUS MEMBRANES of the upper RESPIRATORY TRACT. (Experimental Factor Ontology, EFO_0004290)
Phytosterols: ABCG8, ABO
Metabolome: PYROXD2, ALMS1, AGXT2
  disease cluster belonging to disease group metabolic (Genetic Association Database)
Polysaccharides: FUT6, FUT8, HNF1A
Ferritins: HFE, EPS8, ARSB
Central Nervous System: DENND2B, GCNT2, ANKRD7
  The central nervous system is that part of the nervous system that consists of the brain and spinal cord. The central nervous system (CNS) is one of the two major divisions of the nervous system. The other is the peripheral nervous system (PNS) which is outside the brain and spinal cord. (BRENDA Tissue and Enzyme Source Ontology, BTO_0000227)
Fibromyoma: TNRC6B, BET1L
  disease cluster belonging to disease group cancer (Genetic Association Database)
Keratoconus: ZNF492, UBXN4, PPP3CA
  A corneal disease characterized by structural changes within the cornea causing it to thin and change, leading to a protruding conical shape. (Human Disease Ontology, DOID_10126)
Sphingomyelins: FADS3, ANKRD30A, SV2B
Neuroanatomy: DISC1
  disease cluster belonging to disease group neurological (Genetic Association Database)
Floxacillin: HCP5, ST6GAL1
Butyrylcholinesterase: BCHE, ABI2, RNPEP
Aminopeptidases: ERAP1
Benzodiazepines: ADGRV1, ANKS1B, LCE3E
  disease cluster belonging to disease group pharmacogenomic (Genetic Association Database)
Creutzfeldt-Jakob Syndrome: PRNP, MTMR7, PKNOX2
